Gene set: proteininduced
Species: Homo sapiens
Database: Harmonizome dataset GeneRIF Biological Term Annotations
Set type: biological term
Association: gene-biological term associations from literature-supported statements describing functions of genes
Measurement: association by literature curation

Genes (31):
- AGER (advanced glycosylation end-product specific receptor)
- AKT1 (AKT serine/threonine kinase 1)
- AR (androgen receptor)
- ATM (ATM serine/threonine kinase)
- CDKN1B (cyclin dependent kinase inhibitor 1B)
- CRK (CRK proto-oncogene, adaptor protein)
- CTBP1 (C-terminal binding protein 1)
- E2F1 (E2F transcription factor 1)
- HLA-A (major histocompatibility complex, class I, A)
- HMOX1 (heme oxygenase 1)
- HRAS (HRas proto-oncogene, GTPase)
- IGF1 (insulin like growth factor 1)
- IL10 (interleukin 10)
- IL13 (interleukin 13)
- LIN28A (lin-28 RNA binding posttranscriptional regulator A)
- LIN28B (lin-28 RNA binding posttranscriptional regulator B)
- MAPK14 (mitogen-activated protein kinase 14)
- MAPK8 (mitogen-activated protein kinase 8)
- MEN1 (menin 1)
- NEWENTRY
- PACS2 (phosphofurin acidic cluster sorting protein 2)
- PGR (progesterone receptor)
- PRKCD (protein kinase C delta)
- RAC1 (Rac family small GTPase 1)
- RAN (RAN, member RAS oncogene family)
- RB1 (RB transcriptional corepressor 1)
- SMAD6 (SMAD family member 6)
- TNF (tumor necrosis factor)
- TP53 (tumor protein p53)
- XPO1 (exportin 1)
- YAP1 (Yes1 associated transcriptional regulator)
